microRNA set: Gm11496
Species: Mus musculus
Database: miEAA, NPInter mature

microRNAs (5):
mmu-miR-18a-5p, mmu-miR-495-3p, mmu-miR-448-3p, mmu-miR-1192, mmu-miR-18b-5p
